Organism: Homo sapiens
Source: miEAA, GO Annotations indirect mature

microRNAs (93):
- hsa-miR-5011-5p
- hsa-miR-3672
- hsa-miR-7161-3p
- hsa-let-7f-5p
- hsa-miR-520g-3p
- hsa-miR-4796-3p
- hsa-miR-10a-5p
- hsa-miR-3682-3p
- hsa-miR-33b-5p
- hsa-miR-526b-3p
- hsa-miR-3609
- hsa-miR-3691-3p
- hsa-miR-595
- hsa-miR-129-5p
- hsa-miR-125b-5p
- hsa-miR-6841-3p
- hsa-miR-106a-5p
- hsa-miR-124-3p
- hsa-miR-329-3p
- hsa-miR-519d-3p
- hsa-miR-5691
- hsa-miR-615-3p
- hsa-miR-3200-3p
- hsa-miR-4524a-3p
- hsa-miR-190a-3p
- hsa-miR-760
- hsa-miR-92a-3p
- hsa-miR-6864-3p
- hsa-miR-548ah-5p
- hsa-miR-744-5p
- hsa-miR-16-5p
- hsa-miR-5692a
- hsa-miR-18a-3p
- hsa-miR-1301-3p
- hsa-miR-320a-3p
- hsa-miR-3973
- hsa-miR-924
- hsa-miR-5007-5p
- hsa-miR-335-5p
- hsa-miR-33a-5p
- hsa-miR-431-5p
- hsa-miR-5580-3p
- hsa-miR-93-5p
- hsa-miR-603
- hsa-miR-8088
- hsa-miR-15b-5p
- hsa-miR-493-5p
- hsa-miR-421
- hsa-let-7a-5p
- hsa-miR-520h
- hsa-miR-3194-3p
- hsa-miR-324-3p
- hsa-miR-326
- hsa-miR-20b-5p
- hsa-miR-1255a
- hsa-miR-218-5p
- hsa-miR-8485
- hsa-miR-324-5p
- hsa-miR-1255b-5p
- hsa-miR-222-3p
- hsa-miR-362-3p
- hsa-miR-5591-3p
- hsa-miR-1277-5p
- hsa-let-7b-5p
- hsa-miR-3156-5p
- hsa-miR-3681-5p
- hsa-miR-587
- hsa-miR-4738-3p
- hsa-miR-8055
- hsa-miR-4789-3p
- hsa-miR-34a-5p
- hsa-miR-6805-3p
- hsa-miR-26b-5p
- hsa-miR-142-5p
- hsa-miR-100-5p
- hsa-miR-4787-3p
- hsa-miR-141-5p
- hsa-miR-3691-5p
- hsa-miR-17-5p
- hsa-miR-4789-5p
- hsa-miR-20a-5p
- hsa-miR-340-5p
- hsa-miR-4797-5p
- hsa-miR-149-5p
- hsa-miR-6849-5p
- hsa-let-7e-5p
- hsa-miR-5590-3p
- hsa-miR-4670-3p
- hsa-miR-561-3p
- hsa-miR-423-3p
- hsa-miR-106b-5p
- hsa-miR-6744-5p
- hsa-miR-3941

microRNA set: mRNA metabolic process (GO:0016071)
